# regulation of glial cell differentiation

Organism: Homo sapiens
Source: miEAA, miRPathDB GO Biological process mature

microRNAs (7):
hsa-miR-9-3p, hsa-miR-146a-5p, hsa-miR-9-5p, hsa-miR-223-3p, hsa-miR-3617-5p, hsa-miR-410-3p, hsa-miR-641
